MAOB (Homo sapiens): relations recorded in curated interaction databases

MAOB interacts with ADGRE5 (BioGRID) [PMID 33961781]; ASB14 (BioGRID) [PMID 33961781]; ATP2A3 (BioGRID) [PMID 33961781]; ATP2B2 (IntAct/BioGRID) [PMID 28514442, 33961781]; CASP6 (IntAct) [PMID 32814053]; CD226 (BioGRID) [PMID 33961781]; CHAT (IntAct) [PMID 32814053]; COQ8A (IntAct) [PMID 32814053]; COX20 (IntAct/BioGRID) [PMID 32296183]; DNAH12 (BioGRID) [PMID 33961781]; DUOXA2 (BioGRID) [PMID 33961781]; FGF14 (IntAct/BioGRID) [PMID 32296183]; FGFR3 (IntAct) [PMID 32814053]; GLE1 (IntAct) [PMID 32814053]; GPR173 (BioGRID) [PMID 33961781]; GPR182 (BioGRID) [PMID 33961781]; GSN (IntAct) [PMID 32814053]; HRAS (IntAct) [PMID 32814053]; KCNK1 (BioGRID) [PMID 33961781]; KLF11 (IntAct) [PMID 32814053]; LAMP2 (IntAct) [PMID 32814053]; LPAR2 (BioGRID) [PMID 33961781]; MAOA (IntAct/BioGRID) [PMID 28514442, 30021884, 33961781]; MAPT (IntAct) [PMID 35063084]; NFYB (IntAct/BioGRID) [PMID 21988832].
MAOB interacts with NUP58 (IntAct) [PMID 32814053]; P2RY2 (BioGRID) [PMID 33961781]; PIGN (BioGRID) [PMID 33961781]; PPTC7 (BioGRID) [PMID 33961781]; PRPF40A (IntAct) [PMID 32814053]; RAN (IntAct) [PMID 32814053]; RHBDD2 (IntAct/BioGRID) [PMID 32296183]; S1PR4 (BioGRID) [PMID 33961781]; SH3GLB1 (IntAct) [PMID 32814053]; SLC35G2 (BioGRID) [PMID 33961781]; SLC39A4 (BioGRID) [PMID 33961781]; SPPL2B (BioGRID) [PMID 33961781]; SPRED1 (IntAct) [PMID 32814053]; SRPK1 (IntAct/BioGRID) [PMID 21988832]; SRRT (BioGRID) [PMID 33961781]; SYNGR1 (BioGRID) [PMID 33961781]; SYP (BioGRID) [PMID 33961781]; TACR1 (BioGRID) [PMID 33961781]; TM4SF18 (BioGRID) [PMID 33961781]; TRIM54 (BioGRID) [PMID 31391242]; TRIM67 (BioGRID) [PMID 36215168]; TSPAN15 (BioGRID) [PMID 33961781]; TSPAN3 (BioGRID) [PMID 33961781]; UBQLN1 (IntAct) [PMID 32814053]; UGT2B7 (IntAct) [PMID 24366439].
MAOB interacts with UPK1A (BioGRID) [PMID 33961781]; ZRANB1 (BioGRID) [PMID 35944360].